Set: PMC10363146-41598 2023 38681 MOESM1 ESM.pdf-337-MAP3K6 MAP3K6
Species: Homo sapiens
Database: Enrichr library Rummagene kinases
Study: PMC10363146
Set type: gene sets mined from supplementary tables of open-access papers
Resource: https://rummagene.com/

Genes (26):
- BAZ1A (bromodomain adjacent to zinc finger domain 1A)
- BMP1 (bone morphogenetic protein 1)
- CCDC184 (coiled-coil domain containing 184)
- FGF13 (fibroblast growth factor 13)
- GTPBP2 (GTP binding protein 2)
- IL33R (interleukin 33 receptor)
- KLF16 (KLF transcription factor 16)
- LRRC8A (leucine rich repeat containing 8 VRAC subunit A)
- LTBP4 (latent transforming growth factor beta binding protein 4)
- LY86 (lymphocyte antigen 86)
- NAB2 (NGFI-A binding protein 2)
- NFKB2 (nuclear factor kappa B subunit 2)
- OLFM4 (olfactomedin 4)
- PER1 (period circadian regulator 1)
- PHLDA1 (pleckstrin homology like domain family A member 1)
- PHLDA2 (pleckstrin homology like domain family A member 2)
- PLEKHG2 (pleckstrin homology and RhoGEF domain containing G2)
- PLK3 (polo like kinase 3)
- PXDC1 (PX domain containing 1)
- RIOK1 (RIO kinase 1)
- SERTAD1 (SERTA domain containing 1)
- SIX3 (SIX homeobox 3)
- SLC25A32 (solute carrier family 25 member 32)
- SPATA2L (spermatogenesis associated 2 like)
- TPSAB1 (tryptase alpha/beta 1)
- TPSB2 (tryptase beta 2)
